GO term: chemotaxis
Species: Xenopus tropicalis
Database: Gene Ontology annotations
Description: The directed movement of a motile cell or organism, or the directed growth of a cell guided by a specific chemical concentration gradient. Movement may be towards a higher concentration (positive chemotaxis) or towards a lower concentration (negative chemotaxis).
Identifier: GO:0006935
Synonyms: taxis in response to chemical stimulus
Parent terms: is a taxis; part of response to chemical
Child terms with annotated genes: positive chemotaxis (4); negative chemotaxis (16); cell chemotaxis (32)
Aspect: biological process
Evidence codes: IBA biological aspect of ancestor; IEA electronic annotation

Genes annotated directly (3):
- cmklr1 (chemerin chemokine-like receptor 1): involved in, IBA
- fes (FES proto-oncogene, tyrosine kinase): involved in, IBA
- rac2 (Rac family small GTPase 2): involved in, IBA

Genes annotated directly: acts upstream of or within, IEA (26):
ackr3 ackr4 ccr10 ccr2 ccr3 ccr6 ccr7 ccr8 ccr9 cxcl10 cxcl12 cxcl13 cxcl16 cxcl2 cxcl8a cxcl8a.2 cxcl8b.2 cxcl9 cxcr2 cxcr3 cxcr3.2 cxcr4 cxcr6 LOC100491716 ptafr
xcr1

Further genes annotated to more specific terms (35):
agtr1, agtr2, aplnr, bdkrb2, cxcr5, dock4, fgf10, gpr25, itgb2, lgals3, LOC100496148, LOC101733812, LOC116406955, pdgfrb, pikfyve, plxna4, rac3, rhog, rxfp4, scg2, sema3a, sema3b, sema3c, sema3d, sema3e,
sema3f, sema3fl, sema4a, sema4b, sema4c, sema4d, sema7a, slit1, slit2, slit3
